Organism: Homo sapiens
Source: DisGeNET, all sources
Class: Cell or Molecular Dysfunction

Score 0.1 to 0.3 (18):
AK2, ARVCF, CD19, COMT, CR2, GP1BB, PNP, RREB1, TBX1, HIRA, UFD1, UMPS, SEC24C, TNFRSF13B, ICOS, SLC39A4, TNFRSF13C, JMJD1C

Disease: Impaired T cell function
UMLS: C1860127
